# rRNA metabolic process (GO:0016072)

Organism: Drosophila melanogaster
Source: FlyEnrichr library GO Biological Process 2018
Set type: genes annotated to a Gene Ontology biological process

Genes (35):
brat, bys, CG10185, CG11920, CG13185, CG1542, CG1789, CG4022, CG4866, CG6712, CG8414, CG9107, CG9799, dbe, Dis3, Dis3l2, l(3)07882, LTV1, Mat89Ba, Mtr3, Nnp-1, nop5, Nop60B, Parp1, Pop1,
Pop4, Pop5, RpLP0-like, Rpp20, RpS7, Rrp42, Rrp45, Rrp46, Ski6, wcd
